Organism: Homo sapiens
Source: Harmonizome dataset GO Biological Process Annotations 2023
Set type: biological process
Association: gene-biological process associations from curated gene annotations
Measurement: association by literature curation

Genes (20):
- APLN (apelin)
- CREB3L1 (cAMP responsive element binding protein 3 like 1)
- DSTYK (dual serine/threonine and tyrosine protein kinase)
- FGF2 (fibroblast growth factor 2)
- FGFBP3 (fibroblast growth factor binding protein 3)
- GPC1 (glypican 1)
- LRIT3 (leucine rich repeat, Ig-like and transmembrane domains 3)
- NOG (noggin)
- NPTN (neuroplastin)
- OTX2 (orthodenticle homeobox 2)
- PRKD2 (protein kinase D2)
- SHISA2 (shisa family member 2)
- SMOC2 (SPARC related modular calcium binding 2)
- SPRY1 (sprouty RTK signaling antagonist 1)
- SPRY2 (sprouty RTK signaling antagonist 2)
- SPRY3 (sprouty RTK signaling antagonist 3)
- SPRY4 (sprouty RTK signaling antagonist 4)
- SULF1 (sulfatase 1)
- SULF2 (sulfatase 2)
- THBS1 (thrombospondin 1)

Gene list: regulation of fibroblast growth factor receptor signaling pathway
Any process that modulates the frequency, rate or extent of fibroblast growth factor receptor signaling pathway activity. (Gene Ontology, GO_0040036)
Link: http://amigo.geneontology.org/amigo/term/GO_0040036
